# regulation of vascular endothelial growth factor receptor signaling pathway

Organism: Homo sapiens
Source: Gene Ontology annotations
Aspect: biological process
Evidence codes: IBA biological aspect of ancestor; IEA electronic annotation; ISS sequence or structural similarity

Any process that modulates the frequency, rate or extent of vascular endothelial growth factor receptor signaling pathway activity.

Genes annotated directly (5):
- NRP1 (neuropilin 1): involved in, IBA
- HIF1AN (hypoxia inducible factor 1 subunit alpha inhibitor): involved in, IBA
- DLL1 (delta like canonical Notch ligand 1): involved in, ISS; IEA
- VEGFC (vascular endothelial growth factor C): involved in, IEA
- TMEM204 (transmembrane protein 204): involved in, IBA

Further genes annotated to more specific terms (27):
- MMRN2 (multimerin 2)
- PRKCB (protein kinase C beta)
- HGS (hepatocyte growth factor-regulated tyrosine kinase substrate)
- EMILIN1 (elastin microfibril interfacer 1)
- VEGFB (vascular endothelial growth factor B)
- ROBO1 (roundabout guidance receptor 1)
- NEDD4 (NEDD4 E3 ubiquitin protein ligase)
- ITGB3 (integrin subunit beta 3)
- PRKD2 (protein kinase D2)
- ITGA5 (integrin subunit alpha 5)
- MIR10B (microRNA 10b)
- HHEX (hematopoietically expressed homeobox)
- VTN (vitronectin)
- EPN2 (epsin 2)
- PTPN1 (protein tyrosine phosphatase non-receptor type 1)
- PDCD6 (programmed cell death 6)
- ARNT (aryl hydrocarbon receptor nuclear translocator)
- IL1B (interleukin 1 beta)
- DAB2IP (DAB2 interacting protein)
- HIF1A (hypoxia inducible factor 1 subunit alpha)
- MIR10A (microRNA 10a)
- MIR1224 (microRNA 1224)
- MT3 (metallothionein 3)
- MIR200C (microRNA 200c)
- CADM4 (cell adhesion molecule 4)
- MIR296 (microRNA 296)
- GRB10 (growth factor receptor bound protein 10)

Identifier: GO:0030947
Synonyms: regulation of vascular endothelial growth factor receptor signalling pathway; regulation of VEGF receptor signaling pathway; regulation of VEGF receptor signalling pathway
Parent terms: is a regulation of signal transduction; is a regulation of cellular response to growth factor stimulus
Regulates: regulates vascular endothelial growth factor receptor signaling pathway
Child terms with annotated genes: negative regulation of vascular endothelial growth factor receptor signaling pathway (11); positive regulation of vascular endothelial growth factor receptor signaling pathway (16)
